Phenotype: otic vesicle
Organism: Danio rerio
Source: ZFIN single-gene phenotypes, by affected structure or process
Aspect: zebrafish anatomy
Epithelial sac present beside the fifth rhombomere; forms the semicircular canals dorsally and the otolith organs ventrally, and houses the acoustico-vestibular sensory epithelia (maculae) of hair cells. (Also see Anatomical Atlas entry for ear by T. Whitfield.)
Identifier: ZFA:0000051
Synonyms: otocyst; ov
Parent terms: is a anatomical entity; is a embryonic structure
Child terms with annotated genes: immature macula (2); otolith (256); otic vesicle protrusion (10)

Genes whose perturbation gives this phenotype (167):
- abcc4: (has fewer parts of type otic vesicle cilium) abcc4<zf560/zf560> ZDB-PUB-140901-1; (has extra parts of type otolith) abcc4<zf560/zf560> ZDB-PUB-140901-1
- agrn: (decreased size) WT + MO1-agrn ZDB-PUB-061205-2
- ahi1: (morphology) AB/TU + MO1-ahi1 ZDB-PUB-150127-15
- ahsa1b: (absent) ahsa1b<mb25/mb25> ZDB-PUB-220714-11; (decreased amount) ahsa1b<mb26/mb26> ZDB-PUB-220714-11; (decreased distribution) ahsa1b<mb26/mb26> ZDB-PUB-220714-11
- ak2: (decreased amount) ak2<hg14/hg14> ZDB-PUB-191116-6; (increased amount) ak2<hg14/hg14> ZDB-PUB-191116-6
- aldh1a2 (aldehyde dehydrogenase 1 family, member A2): (decreased distance somite 1) aldh1a2<nz15/nz15> (TU) ZDB-PUB-110719-34; (decreased distance somite 1) aldh1a2<i26/i26> ZDB-PUB-110719-34; (decreased distance somite 1) aldh1a2<i26/i26> ZDB-PUB-011002-4; 1 more
- alkbh4: (absent) alkbh4<tsu20/tsu20> ZDB-PUB-170920-7
- ambra1a (autophagy and beclin 1 regulator 1a): (decreased size) WT + MO1-ambra1a ZDB-PUB-130201-15; (decreased size) WT + MO2-ambra1a ZDB-PUB-130201-15
- ambra1b: (decreased size) WT + MO2-ambra1b ZDB-PUB-130201-15
- ant: (decreased size) ant<m317/m317> (AB) ZDB-PUB-970210-23; (decreased size) ant<m426/m426> ZDB-PUB-070629-12; (decreased size) ant<m426/m426> (AB) ZDB-PUB-970210-23
- apc: (increased size) WT + MO2-apc ZDB-PUB-090429-13; (increased size) apc<zf134/+> + MO2-apc ZDB-PUB-090429-13; (increased size) apc<zf134/zf134> + MO2-apc ZDB-PUB-090429-13; 2 more
- arl6ip1: (decreased size) AB + MO1-arl6ip1 ZDB-PUB-120326-14; (decreased size) AB + MO2-arl6ip1 ZDB-PUB-120326-14
- atoh1b: (lacks all parts of type tether cell) WT + MO1-atoh1b ZDB-PUB-150312-3
- atp1a1a.1: (elongated) atp1a1a.1<m115/m115> (AB) ZDB-PUB-970210-23; (decreased width) atp1a1a.1<m115/m115> (AB) ZDB-PUB-970210-23; (decreased width) atp1a1a.1<m523/m523> (AB) ZDB-PUB-970210-23; 5 more
- atp1b2b: (shape) AB + MO3-atp1b2b ZDB-PUB-080922-14; (shape) AB + MO4-atp1b2b ZDB-PUB-080922-14; (decreased size) AB + MO3-atp1b2b ZDB-PUB-080922-14
- bcl11aa (BCL11 transcription factor A a): (decreased size) AB + MO2-bcl11aa + MO4-tp53 ZDB-PUB-161007-22
- bcl11ab: (decreased size) AB + MO1-bcl11ab + MO4-tp53 ZDB-PUB-161007-22
- camk2g1: (decreased length) WT + MO1-camk2g1 ZDB-PUB-130709-33; (kinocilium increased amount) WT + MO1-camk2g1 ZDB-PUB-130709-33
- ccdc28b: (morphology) WT + CRISPR1-ccdc28b + CRISPR2-ccdc28b ZDB-PUB-180223-15; (morphology) WT + MO3-ccdc28b ZDB-PUB-180223-15
- cdh11: (morphology) WT + MO2-cdh11 ZDB-PUB-090716-3
- cemip2 (cell migration inducing hyaluronidase 2): (lacks all parts of type otolith) cemip2<sk38/sk38> ZDB-PUB-110914-2
- cep290 (centrosomal protein 290): (decreased size) WT + MO2-cep290 ZDB-PUB-060517-14
- chd7: (lacks parts or has fewer parts of type otolith) WT + MO2-chd7 ZDB-PUB-141205-4
- chrd: (decreased size) WT + MO1-chrd ZDB-PUB-080212-1
- chst6: (decreased distribution) chst6<ibg1/ibg1> (AB) ZDB-PUB-241207-2; (decreased distribution) chst6<ibg3/ibg3> (AB) ZDB-PUB-241207-2
- cldn3c: (decreased area) AB + MO4-cldn3c ZDB-PUB-210529-6; (decreased area) s356tTg + MO4-cldn3c (AB) ZDB-PUB-210529-6; (decreased area) cldn3c<zf3542/zf3542>; s356tTg (AB) ZDB-PUB-210529-6
- cldn7b: (increased area) cldn7b<ihb255Gt/ihb255Gt> (AB) ZDB-PUB-170824-4; (decreased amount) cldn7b<ihb255Gt/ihb255Gt> (AB) ZDB-PUB-170824-4
- cnot1: (malformed) WT + MO1-cnot1 ZDB-PUB-151109-1; (decreased size) WT + MO1-cnot1 ZDB-PUB-151109-1
- cog4: (lacks parts or has fewer parts of type otic vesicle protrusion) cog4<b1312/b1312> ZDB-PUB-181006-2
- cops6: (increased distance otic vesicle) AB + MO1-cops6 ZDB-PUB-110426-5
- crbn: (decreased size) WT + MO1-crbn ZDB-PUB-100317-2
- csrnp1b: (decreased size) WT + MO1-csrnp1b ZDB-PUB-090629-18
- ctr9: (decreased size) WT + MO1-ctr9 ZDB-PUB-070907-8
- cul4a: (decreased size) WT + MO1-cul4a ZDB-PUB-100317-2
- cyp26b1: (decreased size) WT + MO3-cyp26b1 ZDB-PUB-070711-40
- cyp26c1: (morphology) AB/TL + MO4-cyp26c1 ZDB-PUB-161120-4
- daw1: (has extra parts of type otolith) AB + MO2-daw1 ZDB-PUB-100625-18; (has extra parts of type otolith) AB + MO1-daw1 ZDB-PUB-100625-18
- dhx38: (decreased size) dhx38<hzu20/hzu20> ZDB-PUB-250126-14
- dio3b: (increased amount) WT + MO1-dio3b ZDB-PUB-121205-29
- dla: (has extra parts of type hair cell) dla<dx2/dx2> ZDB-PUB-000201-15; (has extra parts of type tether cell) dla<dx2/dx2> ZDB-PUB-000201-15; (lacks parts or has fewer parts of type auditory epithelial support cell) dla<dx2/dx2> ZDB-PUB-000201-15; 1 more
- dlx3b: (decreased size) WT + MO5-dlx3b ZDB-PUB-020701-7; (decreased size) WT + MO2-dlx3b ZDB-PUB-020701-7; (decreased size) WT + MO1-dlx3b ZDB-PUB-070210-20
- dnaaf11: (morphology) WT + MO2-dnaaf11 ZDB-PUB-090429-9
- dnaaf4: (has extra parts of type otolith) dnaaf4<pr13/pr13> ZDB-PUB-160611-5
- dzip1: (motile cilium absent) dzip1<ts294e/ts294e> ZDB-PUB-110110-27
- epcam: (cilium decreased length) epcam<jh79/jh79> ZDB-PUB-210312-7; (cilium decreased amount) epcam<jh79/jh79> ZDB-PUB-210312-7
- esr2a: (decreased size) WT + MO2-esr2a + MO4-tp53 ZDB-PUB-110110-11; (decreased size) WT + MO2-esr2a ZDB-PUB-110110-11
- esrrga: (circular) WT + MO1-esrrga ZDB-PUB-140513-127; (circular) WT + MO2-esrrga ZDB-PUB-140513-127
- esrrgb: (circular) WT + MO1-esrrgb ZDB-PUB-140513-127; (circular) WT + MO2-esrrgb ZDB-PUB-140513-127
- ext2: (anterior region absent) ext2<tw25e/tw25e> ZDB-PUB-220914-11
- eya1: (malformed) WT + MO1-eya1 ZDB-PUB-101027-15; (decreased width) eya1<tm90b/tm90b> ZDB-PUB-041202-4; (decreased width) eya1<tc257e/tc257e> ZDB-PUB-041202-4; 8 more
- eya4: (decreased size) AB + MO1-eya4 ZDB-PUB-080922-14; (shape) AB + MO1-eya4 ZDB-PUB-080922-14; (shape) AB + MO2-eya4 ZDB-PUB-080922-14
- ezh2: (increased amount) ezh2<hu5670/hu5670> ZDB-PUB-190907-2; (absent) ezh2<hu5670/hu5670> ZDB-PUB-190907-2
- fbxo5: (decreased size) fbxo5<x1/x1> ZDB-PUB-130514-1
- fgf10b: (decreased size) WT + MO2-fgf10b + MO3-fgf10b ZDB-PUB-140513-258
- fgf21 (fibroblast growth factor 21): (decreased amount) AB + MO1-fgf21 ZDB-PUB-121206-1
- fgf3 (fibroblast growth factor 3): (decreased size) fgf3<t24149/t24149> ZDB-PUB-070614-8; (decreased size) WT + MO1-fgf3 + MO2-fgf3 ZDB-PUB-041228-8
- fgf8a: (decreased size) fgf8a<ti282a/ti282a> ZDB-PUB-041228-8; (malformed) fgf8a<ti282a/ti282a> ZDB-PUB-101029-1; (decreased size) fgf8a<ti282a/ti282a> ZDB-PUB-101029-1; 6 more
- fll: (decreased size) fll<m517/m517> (AB) ZDB-PUB-970210-23
- foxi1: (decreased distribution) TU + MO2-foxi1 ZDB-PUB-140722-10; (decreased size) WT + MO2-foxi1 ZDB-PUB-070210-20; (morphology) foxi1<em1/em1> ZDB-PUB-170729-6; 10 more
- foxj1b: (motile cilium decreased amount) foxj1b<tsu10Gt/tsu10Gt> + MO3-foxj1b ZDB-PUB-110110-27
- gata3: (has fewer parts of type hair cell) gata3<b1075/b1075> (EKW) ZDB-PUB-130708-31; (hypoplastic) x24Tg + MO2-foxi1 + MO2-gata3 ZDB-PUB-121030-17; (has fewer parts of type hair cell) gata3<b1075/b1075> (WIK) ZDB-PUB-130708-31
- glula (glutamate-ammonia ligase (glutamine synthase) a): (hair cell decreased distribution) s356tTg + MO1-glula (AB) ZDB-PUB-241114-2; (hair cell decreased amount) s356tTg + MO1-glula (AB) ZDB-PUB-241114-2
- grhl2b: (increased size) grhl2b<tsu086Gt/tsu086Gt> (AB) ZDB-PUB-110603-18
- gsc: (ventro-medial region increased distribution) gsc<x59/x59> ZDB-PUB-161030-12; (epithelial to mesenchymal transition decreased occurrence) gsc<x59/x59> ZDB-PUB-161030-12; (neuroblast delamination decreased occurrence) gsc<x59/x59> ZDB-PUB-161030-12; 2 more
- hdac1: (decreased size) hdac1<hi1618Tg/hi1618Tg> ZDB-PUB-040920-6
- hhip: (quality) hhip<hu418b/hu418b> ZDB-PUB-060503-2; (quality) hhip<hu540a/hu540a> ZDB-PUB-060503-2
- hmx3a: (anterior region decreased amount) hmx3a<su3/su3> (AB) ZDB-PUB-190426-5; (postero-medial region mislocalised) hmx3a<su3/su3> (AB) ZDB-PUB-190426-5
- hmx4: (decreased size) AB + MO1-hmx4 + MO2-hmx4 + MO4-tp53 ZDB-PUB-110519-31
- hnf1ba: (circular) hnf1ba<hi2169Tg/hi2169Tg> ZDB-PUB-061227-15; (decreased size) hnf1ba<hi2169Tg/hi2169Tg> ZDB-PUB-070614-8; (wholly anteriorized) hnf1ba<hi2169Tg/hi2169Tg> ZDB-PUB-061227-15; 1 more
- hoxb1b: (decreased size) hoxb1b<ua1006/ua1006> ZDB-PUB-180303-2; (decreased size) hoxb1b<b1219/b1219> (AB) ZDB-PUB-130118-4
- ift172: (decreased size) WT + MO1-ift172 ZDB-PUB-090616-55; (cilium decreased amount) WT + MO1-ift172 ZDB-PUB-090616-55; (cilium decreased length) WT + MO1-ift172 ZDB-PUB-090616-55
- ift20: (cilium decreased amount) WT + MO1-ift20 ZDB-PUB-080331-1
- ift46: (cilium decreased length) WT + MO2-ift46 ZDB-PUB-150301-13; (cilium absent) WT + MO2-ift46 ZDB-PUB-150301-13
- ift57: (decreased size) WT + MO3-ift57 ZDB-PUB-090616-55; (cilium decreased amount) WT + MO3-ift57 ZDB-PUB-090616-55; (cilium decreased length) WT + MO3-ift57 ZDB-PUB-090616-55
- ift88 (intraflagellar transport 88 homolog): (cilium decreased length) WT + MO3-ift88 ZDB-PUB-090616-55; (decreased size) WT + MO3-ift88 ZDB-PUB-090616-55; (cilium decreased amount) WT + MO3-ift88 ZDB-PUB-090616-55
- jag1b: (anterior-posterior axis decreased length) jag1b<jj59/jj59> (AB) ZDB-PUB-121019-3; (anterior crista absent) jag1b<gd2Gt/gd2Gt> ZDB-PUB-150127-12; (posterior crista absent) jag1b<gd2Gt/gd2Gt> ZDB-PUB-150127-12; 4 more
- kars1: (decreased size) kars1<omf1/omf1> (NHGRI-1) ZDB-PUB-210629-14; (decreased size) kars1<omf3/omf3> (NHGRI-1) ZDB-PUB-210629-14
- kcnb1: (increased size) kcnb1<sq301/sq301> (AB) ZDB-PUB-240317-11
- kcng4b: (decreased distribution) kcng4b<waw305/waw305> (AB) ZDB-PUB-240317-11; (decreased distribution) kcng4b<waw304/waw304> (AB) ZDB-PUB-240317-11; (increased size) kcng4b<waw304/waw304> (AB) ZDB-PUB-240317-11
- kif14: (cilium decreased amount) kif14<sa24165/sa24165>; hsc5Tg ZDB-PUB-181103-10
- klf4: (decreased size) AB + MO1-klf4 + MO2-klf4 ZDB-PUB-110629-13; (decreased size) AB + MO2-klf4 ZDB-PUB-110629-13; (decreased size) AB + MO1-klf4 ZDB-PUB-110629-13
- lamc3: (morphology) sd2Tg; y1Tg + CRISPR1-lamc3 ZDB-PUB-180209-2
- lit: (decreased size) lit<m181/m181> (AB) ZDB-PUB-970210-23; (decreased size) lit<m433/m433> (AB) ZDB-PUB-970210-23
- llgl2: (decreased volume) AB/TU + MO1-llgl2 ZDB-PUB-130403-12; (has fewer parts of type otic vesicle motile cilium) AB/TU + MO1-llgl2 ZDB-PUB-130403-12; (motile cilium assembly decreased process quality) AB/TU + MO1-llgl2 ZDB-PUB-130403-12; 1 more
- lmo4la (LIM domain only 4-like a): (morphology) WT + MO2-lmo4a + MO3-lmo4a ZDB-PUB-070820-2
- loxhd1b: (morphology) AB + MO1-loxhd1b ZDB-PUB-221213-12; (decreased size) AB + MO1-loxhd1b ZDB-PUB-221213-12
- lrp5: (decreased size) WT + MO5-lrp5 + MO6-lrp5 ZDB-PUB-170706-7; (cell population proliferation decreased occurrence) WT + MO5-lrp5 + MO6-lrp5 ZDB-PUB-170706-7
- lrrc23: (has fewer parts of type otic vesicle motile cilium) lrrc23<ouc2007/ouc2007> ZDB-PUB-180225-1; (has fewer parts of type otic vesicle motile cilium) lrrc23<ouc2008/ouc2008> ZDB-PUB-180225-1; (otolith formation increased occurrence) lrrc23<ouc2008/ouc2008> ZDB-PUB-180225-1; 7 more
- lrrk2: (edematous) AB + MO3-lrrk2 ZDB-PUB-160608-2
- mafba: (morphology) mafba<uq4bh/uq4bh> ZDB-PUB-150809-5; (decreased size) mafba<b337/b337> (AB) ZDB-PUB-980120-3
- malat1: (decreased size) WT + MO1-malat1 ZDB-PUB-180925-10
- mdga2a: (hair cell absent) WT + MO1-mdga2a ZDB-PUB-150113-19
- mib1: (has fewer parts of type auditory epithelial support cell) mib1<ta52b/ta52b> ZDB-PUB-150312-3; (has extra parts of type hair cell) mib1<ta52b/ta52b> ZDB-PUB-150312-3; (has extra parts of type hair cell) mib1<ta52b/ta52b> ZDB-PUB-000201-15; 7 more
- mydgf: (neutrophil migration increased frequency) mydgf<uwm49/uwm49> ZDB-PUB-210529-11
- myo1d: (decreased area) myo1d<pt31a/pt31a> ZDB-PUB-180825-4; (malformed) myo1d<pt31a/pt31a> ZDB-PUB-180825-4; (malformed) myo1d<pt31a/pt31a>; pt21Tg ZDB-PUB-180825-4; 1 more
- myo6a: (decreased size) AB + MO3-myo6a ZDB-PUB-220326-5
- nanos1: (absent) nanos1<zf3689/zf3689> (TU) ZDB-PUB-210815-3
- neurog1 (neurogenin 1): (neuron differentiation decreased process quality) AB + MO4-neurog1 ZDB-PUB-130418-10; (neuroblast (sensu Vertebrata) physical object quality) AB + MO4-neurog1 ZDB-PUB-130418-10; (neuroblast (sensu Vertebrata) poorly differentiated) AB + MO4-neurog1 ZDB-PUB-130418-10
- nherf1a: (lacks parts or has fewer parts of type otic epithelium cilium) AB + MO2-nherf1a ZDB-PUB-160408-1; (lacks parts or has fewer parts of type otic epithelium cilium) AB + MO1-nherf1a ZDB-PUB-160408-1
- nolc1 (nucleolar and coiled-body phosphoprotein 1): (hypoplastic) WT + MO1-nolc1 + MO2-nolc1 ZDB-PUB-120202-16
- nomo: (decreased amount) nomo<zf3106/zf3106> ZDB-PUB-181213-5; (absent) nomo<zf3106/zf3106> ZDB-PUB-181213-5
- nono: (decreased size) WT + MO1-nono ZDB-PUB-151109-1
- npc2.1: (cytoplasm decreased volume) npc2.1<y536/y536> (EKW) ZDB-PUB-210317-6; (decreased amount) npc2.1<y536/y536> (EKW) ZDB-PUB-210317-6; (disorganized) npc2.1<y536/y536> (EKW) ZDB-PUB-210317-6
- nr3c1: (decreased size) WT + MO3-nr3c1 ZDB-PUB-110317-12; (decreased size) WT + MO2-nr3c1 ZDB-PUB-110317-12
- nucleolin: (increased distribution) ncl<hi2078Tg/hi2078Tg> (AB/TU) ZDB-PUB-220629-7
- otog: (otolith formation delayed) otog<te296f/te296f> ZDB-PUB-150312-3; (has fewer parts of type otolith) otog<te296f/te296f> ZDB-PUB-150312-3; (otolith tethering delayed) otog<te296f/te296f> ZDB-PUB-150312-3
- pacsin1b: (morphology) WT + CRISPR1-pacsin1b + CRISPR2-pacsin1b ZDB-PUB-190127-14; (cilium assembly process quality) WT + CRISPR1-pacsin1b + CRISPR2-pacsin1b ZDB-PUB-190127-14
- pacsin2: (morphology) WT + CRISPR1-pacsin2 ZDB-PUB-190127-14
- pank2: (decreased size) ia50Tg; vu234Tg + MO1-pank2 ZDB-PUB-151019-5; (decreased size) ia50Tg + MO1-pank2 ZDB-PUB-151019-5
- pax2a (paired box 2a): (decreased size) pax2a<tu29a/tu29a> ZDB-PUB-970210-15; (decreased size) pax2a<tb21/tb21> ZDB-PUB-970210-15; (ventro-lateral region increased distribution) pax2a<tu29a/tu29a> ZDB-PUB-161030-12; 13 more
- pax8: (decreased size) WT + MO6-pax8 + MO7-pax8 ZDB-PUB-041228-8; (has fewer parts of type hair cell) WT + MO6-pax8 + MO7-pax8 ZDB-PUB-041228-8; (decreased size) AB + MO6-pax8 + MO7-pax8 ZDB-PUB-110119-6; 1 more
- pcm1: (has extra parts of type otolith) TL + MO1-pcm1 ZDB-PUB-120709-4
- pgk1: (hair cell decreased amount) pgk1<x40/x40>; s356tTg ZDB-PUB-200428-2; (decreased amount) pgk1<x40/x40> ZDB-PUB-200428-2; (decreased distribution) pgk1<x40/x40> ZDB-PUB-200428-2; 3 more
- phf8: (decreased size) WT + MO1-phf8 ZDB-PUB-201218-4
- pi4kb: (decreased size) pi4kb<zf3540/zf3540>; s356tTg ZDB-PUB-201229-18; (decreased size) pi4kb<zf3541/zf3541>; s356tTg ZDB-PUB-201229-18; (decreased size) WT + MO1-pi4kb ZDB-PUB-201229-17
- pks1: (lacks all parts of type otolith) pks1<mss101/mss101> (AB) ZDB-PUB-190613-8
- pla2g4aa: (decreased size) WT + MO3-pla2g4aa ZDB-PUB-151209-2
- pnpla6: (decreased size) TU + MO1-pnpla6 ZDB-PUB-121004-11
- pogza: (decreased size) WT + MO1-pogza ZDB-PUB-151109-1
- polr1a: (decreased size) polr1a<hi3639Tg/hi3639Tg> ZDB-PUB-150429-13
- polr1b: (decreased size) hu5910Tg + MO1-polr1b ZDB-PUB-191029-1
- pou5f3: (morphology) pou5f3<m216/m216> (AB) ZDB-PUB-970210-15; (decreased size) pou5f3<m216/m216> (AB) ZDB-PUB-970210-14; (morphology) pou5f3<m308/m308> (AB) ZDB-PUB-970210-15
- ppargc1a (peroxisome proliferator-activated receptor gamma, coactivator 1 alpha): (has extra parts of type otolith) ppargc1a<sa13186/sa13186> (TU) ZDB-PUB-201120-93
- prps1a (phosphoribosyl pyrophosphate synthetase 1A): (decreased area) AB + MO1-prps1a ZDB-PUB-190316-9
- prps1b (phosphoribosyl pyrophosphate synthetase 1B): (decreased area) AB + MO1-prps1b ZDB-PUB-190316-9
- psmd3: (decreased size) WT + MO1-psmd3 ZDB-PUB-151109-1
- ptger4a: (has extra parts of type otolith) WT + MO2-ptger4a ZDB-PUB-140901-1
- ptgs1: (has extra parts of type otolith) WT + MO1-ptgs1 ZDB-PUB-140901-1
- rac2 (Rac family small GTPase 2): (neutrophil decreased amount) rac2<uwm32/uwm32> ZDB-PUB-161113-3
- rbm24a: (decreased amount) rbm24a<sdu28/sdu28> ZDB-PUB-201011-7; (decreased size) rbm24a<sdu28/sdu28> ZDB-PUB-201011-7
- rgs18: (cilium decreased amount) AB + MO1-rgs18 ZDB-PUB-120207-16
- rps19: (decreased size) WT + MO1-rps19 ZDB-PUB-080728-15
- rsph3: (otolith formation increased occurrence) rsph3<ouc2009/ouc2009> ZDB-PUB-180225-1; (has extra parts of type otolith) rsph3<ouc2009/ouc2009> ZDB-PUB-180225-1
- rsph4a: (has extra parts of type otolith) rsph4a<ouc2010/ouc2010> ZDB-PUB-180225-1; (otolith formation increased occurrence) rsph4a<ouc2010/ouc2010> ZDB-PUB-180225-1
- runx1: (decreased amount) runx1<hg1/hg1> ZDB-PUB-201212-14
- sbno1: (has fewer parts of type otolith) WT + MO1-sbno1 ZDB-PUB-111011-8
- sbno2a (strawberry notch homolog 2a): (has fewer parts of type otolith) WT + MO1-sbno2a ZDB-PUB-111011-8
- scn1bb: (hair cell increased amount) WT + MO1-scn1bb ZDB-PUB-081121-25
- sharpin: (malformed) WT + MO1-sharpin ZDB-PUB-101027-15
- si:ch211-185a18.2 (si:ch211-185a18.2): (cilium absent) si:ch211-185a18.2<i264/+>; si:ch211-185a18.2<i265>; si:ch211-185a18.2<i262/+> ZDB-PUB-111114-3
- slc12a2: (morphology) slc12a2<to27d/to27d> ZDB-PUB-090731-6
- sox10 (SRY-box transcription factor 10): (shape) sox10<t3/t3> ZDB-PUB-090112-20; (decreased size) sox10<m241/m241> (AB) ZDB-PUB-970210-23; (shape) sox10<m241/m241> (AB) ZDB-PUB-970210-23; 9 more
- sox3: (aplastic) WT + MO1-sox3 + MO2-sox3 ZDB-PUB-080630-4; (decreased size) sox3<x52/x52> (AB) ZDB-PUB-180123-4; (decreased size) WT + MO1-sox3 + MO2-sox3 ZDB-PUB-080630-4; 1 more
- sox9a: (decreased size) WT + MO4-sox9a + MO5-sox9a ZDB-PUB-090112-20
- sox9b: (decreased size) AB + MO1-sox9b + MO2-sox9b ZDB-PUB-030416-1; (decreased size) WT + MO5-sox9b + MO6-sox9b ZDB-PUB-090112-20
- spint2: (decreased amount) spint2<fr49/fr49> (TL) ZDB-PUB-210409-12
- stat3 (signal transducer and activator of transcription 3 (acute-phase response factor)): (has fewer parts of type otolith) WT + MO1-stat3 ZDB-PUB-120807-33
- stx4: (malformed) stx4<ci1016/ci1016> ZDB-PUB-220524-4
- sumf1: (lysosome increased amount) sumf1<la015919Tg/la015919Tg> (TL) ZDB-PUB-220622-49
- supt6h: (shape) supt6h<m313/m313> (AB) ZDB-PUB-970210-23; (decreased size) supt6h<m313/m313> (AB) ZDB-PUB-970210-23
- tbx1: (decreased size) tbx1<tm208/tm208> ZDB-PUB-970210-20; (decreased size) tbx1<tu285/tu285> ZDB-PUB-001017-2; (decreased size) AB + MO2-tbx1 ZDB-PUB-100614-24; 2 more
- tbx2b: (decreased size) tbx2b<c144/c144> (AB) ZDB-PUB-080414-4
- tbx3a: (malformed) WT + MO1-tbx3a ZDB-PUB-070504-19
- tekt1: (otolith development decreased process quality) WT + MO1-tekt1 ZDB-PUB-171110-3; (has extra parts of type otolith) WT + MO1-tekt1 ZDB-PUB-171110-3
- tfap2a: (neurogenesis decreased occurrence) AB + MO4-tfap2a ZDB-PUB-150318-1; (neuroblast fate specification decreased occurrence) AB + MO4-tfap2a ZDB-PUB-150318-1; (neurogenesis decreased occurrence) tfap2a<m819/m819> ZDB-PUB-150318-1; 5 more
- thoc1: (has fewer parts of type hair cell) s356tTg + CRISPR1-thoc1 ZDB-PUB-200811-9
- thraa: (increased amount) WT + MO2-thraa ZDB-PUB-121205-29
- tp63: (decreased amount) WT + MO10-tp63 + MO9-tp63 ZDB-PUB-191011-5; (decreased size) WT + MO10-tp63 + MO9-tp63 ZDB-PUB-191011-5
- trappc14: (cilium morphology) WT + MO1-trappc14 ZDB-PUB-190902-4
- tsc1a: (cilium increased length) WT + MO1-tsc1a ZDB-PUB-081121-7
- vdrb: (decreased size) AB + MO2-vdrb ZDB-PUB-160818-14
- wars1: (decreased size) s356tTg + CRISPR1-wars1 + CRISPR2-wars1 + CRISPR3-wars1 + CRISPR4-wars1 ZDB-PUB-220712-12
- wfs1a: (increased area) wfs1a<sa11465/sa11465> (AB) ZDB-PUB-220325-13
- wls: (decreased amount) wls<c186/c186>; ia4Tg ZDB-PUB-150628-4; (decreased size) WT + MO2-wls ZDB-PUB-100726-22; (decreased amount) wls<c186/c186> (AB) ZDB-PUB-150628-4; 2 more
- wnt8b: (decreased size) AB + MO1-wnt8b ZDB-PUB-070614-8
- wwc1: (malformed) WT + MO1-wwc1 ZDB-PUB-151109-1
- xpo1a: (decreased size) AB + MO1-xpo1a + MO4-tp53 ZDB-PUB-161007-22

Further genes annotated to more specific terms (196):
abcb6a adgrg6 ak5 ak9 alkbh3 arhgef18b atg5 atp2b1a atp6v1b2a atp6v1e1b bbs2 bbs9 bch blc bmp1a cep120 cep131 cep20 cep41 cep70 ces3 cfap161 cfap20dc cfap298 cfap53
cfdp1 cldn7a cldnj clic5b clic6 clx cnga2a cntrob coch cod col11a1a col11a1b cp crocc2 ctsd cyb5d1 dad disp1 dnaaf1 dnaaf3 dnaaf6 dnai4 drc2 drc4 dynlt2b
dynlt5 dzip1l emp eps fosab frk fxn gcm2 gjb8 gnptab gpr22a grhl1 hek hes4 hmx2 hos hsd iqce kcnip1a kei kics2 kif15 lect2.1 lepa lepr
lmx1bb magi3b marcksl1b men mir15a-1 mir18a mir194a miz mko mnl mns1 msrb3 mustn1a ncoa3 nek1 nfe2 nin nme5 nob nop56 npc1 nphp4 obscnb oc90 odad4
ofd1 orc1 otogl otomp otop1 pcgf1 pcsk7 peb pes1 pgu pkt plcxd2 pno prdm1a ptena ptpn11a puz raf1a rerea roo rpe rpl11 s1pr2 sah sec61a1a
sed sema3e si:ch211-212d10.1 si:dkey-165a24.9 si:dkey-26i13.8 slbp slc12a8 slc26a2 slc44a4 sll smo spa17 sparc spok stm stw stxbp3 sub tan tecta tectb tekt3 ter tgfb1a tmc5
tp53bp2b ttc36 ttc39c ttc4 ttc9c tubb4bb unm_m150 unm_m183 unm_m198 unm_m219 unm_m234 unm_m251 unm_m269 unm_m389 unm_m392 unm_m428 unm_m431 unm_m471 unm_m490 unm_m539 unm_m548 unm_m554 unm_m562 unm_m675 unm_m690
unm_m720 unm_m96 unm_tc323a unm_te262e unm_tf234 unm_tg225 unm_tg254c unm_th276 unm_th279c unm_tn218d unm_to275b unm_tu242d unm_tu274a vangl2 vcana wei wnt5b wup zmynd10 znf703 znk
